# negative regulation of protein modification process (GO:0031400)

Organism: Caenorhabditis elegans
Source: WormEnrichr library Coexpression Predicted GO Biological Process 2018
Set type: genes predicted for the term from their co-expression with genes already linked to it

Genes (200):
acl-9, act-2, air-1, aos-1, apc-11, arl-8, arv-1, asd-1, asfl-1, atg-18, atg-5, atp-3, atp-5, baf-1, bath-41, bath-42, bir-1, blos-1, blos-2, blos-4, bud-31, C01A2.4, C04B4.2, C30B5.2, cap-2,
ccnk-1, ccz-1, cdc-42, cdd-2, ced-2, cfap-20, cfim-1, cks-1, cni-1, cox-5A, cpsf-4, crls-1, cutc-1, cyb-1, cyb-2.1, cyb-2.2, cyb-3, cyn-10, cyy-1, dad-1, dbt-1, dhfr-1, dlc-1, dpy-30, drap-1,
dsbn-1, dss-1, dvc-1, elof-1, emc-6, emr-1, exos-4.1, F01G4.6, F22B5.10, F26D11.1, F49C12.11, F52B11.2, F56F11.4, fath-1, fem-2, fndc-1, frh-1, fsn-1, gfl-1, gnrr-2, gtf-2E1, gtf-2H2C, gtf-2H3, his-74, hsb-1,
idi-1, josd-1, kbp-1, kin-10, lcmt-1, let-49, let-70, lgg-3, lin-37, lin-54, lsm-1, lsm-3, M106.7, mag-1, mdf-2, mdt-10, mdt-8, mei-1, mex-6, mif-3, mlc-4, mrg-1, mut-16, mvb-12, mxl-1,
npp-18, nxt-1, nyn-2, oma-1, otub-1, pal-1, par-5, pas-1, pas-6, pbs-2, pbs-3, pbs-4, pbs-7, pcn-1, pfn-1, phip-1, pigu-1, plin-1, pmlr-1, pos-1, pph-6, pqn-51, prdx-2, prel-1, prps-1,
prx-14, psf-1, rab-10, rab-21, rab-6.1, rad-23, rad-51, ran-1, ran-4, rbm-22, rbx-1, rei-1, rfc-3, rnf-5, rnp-1, rnp-4, rpb-7, rpb-9, rpn-3, rpn-7, rpt-1, rpt-4, rpt-5, rsp-4, rsp-6,
sam-4, sand-1, sao-1, saps-1, sec-12, sftb-6, sftd-3, sgt-1, skr-2, snap-1, snb-1, snpn-1, snr-1, snr-4, snr-6, snrp-3, snu-13, spcs-2, srdf-3, ssup-72, sur-6, szy-2, T03F1.12, T13F2.2, taf-10,
taf-13, tbp-1, tram-1, trpp-3, trpp-5, tsp-12, ubc-13, ubc-16, ubc-18, ubc-20, ubc-9, ubh-2, vhl-1, vps-22, vps-28, vps-29, vps-37, W09G3.8, xpo-2, Y39B6A.3, Y57E12AL.6, Y57G11C.33, Y82E9BR.3, zer-1, zipt-11
